positive regulation of L-dopa decarboxylase activity (GO:1903200)
Homo sapiens, miEAA, GO Annotations indirect mature

microRNAs (12):
hsa-miR-135b-3p, hsa-miR-203a-3p, hsa-miR-222-3p, hsa-miR-26b-5p, hsa-miR-3674, hsa-miR-3929, hsa-miR-4438, hsa-miR-4478, hsa-miR-5680, hsa-miR-6806-5p, hsa-miR-92a-3p, hsa-miR-92b-3p
